# cone-shaped epiphysis

Organism: Homo sapiens
Source: Harmonizome dataset HPO Gene-Disease Associations
Set type: phenotype
Association: gene-phenotype associations by mapping disease genes to disease phenotypes
Measurement: association by data aggregation

Cone-shaped epiphyses (also known as coned epiphyses) are epiphyses that invaginate into cupped metaphyses. That is, the epiphysis has a cone-shaped distal extension resulting from increased growth of the central portion of the epiphysis relative to its periphery. (Human Phenotype Ontology, HP_0010579)

Genes (49):
IFT140, DYNC2I2, DYNC2H1, NPHP3, EIF2AK3, TRPS1, ADAMTSL2, SRCAP, EXT1, FGF9, IQCB1, TTC21B, DYM, BMPR1B, POC1A, SHOX, SMAD4, GDF5, EVC2, DYNC2I1, WDR19, NOG, EVC, INVS, COL2A1,
ATRIP, PCNT, RMRP, CEP290, ATR, FGFR3, PDE4D, NPR2, OFD1, IFT80, CEP152, RBBP8, IFT172, CPAP, GPX4, FBN1, PRKAR1A, SDCCAG8, RUNX2, CEP164, IHH, FLNA, NPHP4, NPHP1

Link: http://compbio.charite.de/hpoweb/showterm?id=HP:0010579
